# immunodeficiency 112

Organism: Danio rerio
Source: Alliance of Genome Resources disease annotations
Evidence codes: IEA electronic annotation

A T cell, B cell, and NK cell deficiency that is characterized by variable manifestations beginning in early childhood and that has material basis in homozygous mutation in the MAP3K14 gene on chromosome 17q21.

Associated genes (1):
- map3k14a (mitogen-activated protein kinase kinase kinase 14a): implicated via orthology, IEA based on MAP3K14 (Hsa)

Identifier: DOID:0061079
Synonyms: IMD112
Parent terms: is a autosomal recessive disease; is a T cell, B cell, and NK cell deficiency
